bile duct cancer
Homo sapiens, DISEASES (Jensen lab), knowledge channel; confidence from 1 to 5

A biliary tract cancer that is located in the bile duct.

Identifier: DOID:4606
Synonyms: bile duct cancers; bile duct tumor; Ca extrahepatic bile ducts; cancer of bile duct; cancer of the bile duct; malignant neoplasm of the extrahepatic bile duct
Parent terms: is a biliary tract cancer; is a Bile Duct Neoplasms
Child terms with annotated genes: bile duct carcinoma (34)

Genes annotated directly: confidence 5, MedlinePlus (34):
- PEG3 (paternally expressed 3)
- IDH2 (isocitrate dehydrogenase (NADP(+)) 2)
- KMT2C (lysine methyltransferase 2C)
- CDK6 (cyclin dependent kinase 6)
- LAMA2 (laminin subunit alpha 2)
- BRCA2 (BRCA2 DNA repair associated)
- ROBO2 (roundabout guidance receptor 2)
- NDC80 (NDC80 kinetochore complex component)
- ERBB3 (erb-b2 receptor tyrosine kinase 3)
- MET (MET proto-oncogene, receptor tyrosine kinase)
- ARID1A (AT-rich interaction domain 1A)
- BRAF (B-Raf proto-oncogene, serine/threonine kinase)
- TSC1 (TSC complex subunit 1)
- IDH1 (isocitrate dehydrogenase (NADP(+)) 1)
- RB1 (RB transcriptional corepressor 1)
- FGFR2 (fibroblast growth factor receptor 2)
- SMAD4 (SMAD family member 4)
- ARAF (A-Raf proto-oncogene, serine/threonine kinase)
- KRAS (KRas proto-oncogene, GTPase)
- TP53 (tumor protein p53)
- PBRM1 (polybromo 1)
- PCDHA13 (protocadherin alpha 13)
- BAP1 (BRCA1 associated deubiquitinase 1)
- BRCA1 (BRCA1 DNA repair associated)
- RADIL (Rap associating with DIL domain)
- PIK3CA (phosphatidylinositol-4,5-bisphosphate 3-kinase catalytic subunit alpha)
- NRAS (NRAS proto-oncogene, GTPase)
- TERT (telomerase reverse transcriptase)
- RNF43 (ring finger protein 43)
- EGFR (epidermal growth factor receptor)
- GNAS (GNAS complex locus)
- PTPN3 (protein tyrosine phosphatase non-receptor type 3)
- NF1 (neurofibromin 1)
- PTEN (phosphatase and tensin homolog)
